# abnormality of the shoulder girdle musculature

Organism: Homo sapiens
Source: Harmonizome dataset HPO Gene-Disease Associations
Set type: phenotype
Association: gene-phenotype associations by mapping disease genes to disease phenotypes
Measurement: association by data aggregation

Genes (36):
C19orf12, FLNA, TPM2, EYA1, MYH7, ATP6V0A2, CAPN3, VCP, TRPS1, PTPN11, SGCD, BIN1, TRPV4, CUL7, ALX3, TBX3, PAX3, BICD2, LMNA, RBM8A, SALL4, DES, TNPO3, PAX1, KCNJ2,
MYOT, MATR3, TBX5, TRIM32, ANO5, FKRP, SGCB, NSDHL, HNRNPDL, FHL1, DNAJB6

Link: http://compbio.charite.de/hpoweb/showterm?id=HP:0001435
